Disease: Substance Withdrawal Syndrome
Species: Homo sapiens
Database: Comparative Toxicogenomics Database
Identifier: MESH:D013375

Marker or mechanism genes (55):
- RUNX2 (RUNX family transcription factor 2): PMID 30158054
- SMAD1 (SMAD family member 1): PMID 30158054
- HRH2 (histamine receptor H2): PMID 8870037
- SMAD5 (SMAD family member 5): PMID 30158054
- MMP9 (matrix metallopeptidase 9): PMID 20519536
- NPY (neuropeptide Y): PMID 16952158
- CHRNB2 (cholinergic receptor nicotinic beta 2 subunit): PMID 18184829
- BDNF (brain derived neurotrophic factor): PMID 12574402
- ADCY1 (adenylate cyclase 1): PMID 16914643
- CHRNA5 (cholinergic receptor nicotinic alpha 5 subunit): PMID 18184829
- NPY2R (neuropeptide Y receptor Y2): PMID 18828811
- GRIA2 (glutamate ionotropic receptor AMPA type subunit 2): PMID 12511956
- POMC (proopiomelanocortin): PMID 15689546, 15714323, 20738730, 225122
- CHRNA6 (cholinergic receptor nicotinic alpha 6 subunit): PMID 19644040
- DRD2 (dopamine receptor D2): PMID 17189962
- MAPK3 (mitogen-activated protein kinase 3): PMID 17549049
- GNAS (GNAS complex locus): PMID 12199159
- PER3 (period circadian regulator 3): PMID 20738730
- FOS (Fos proto-oncogene, AP-1 transcription factor subunit): PMID 15196791, 15196794, 18485423
- PER2 (period circadian regulator 2): PMID 20434889, 20738730
- GNAO1 (G protein subunit alpha o1): PMID 12199159
- CRP (C-reactive protein): PMID 12858318
- CHRNB4 (cholinergic receptor nicotinic beta 4 subunit): PMID 15537871
- OPRK1 (opioid receptor kappa 1): PMID 20232057, 9463367
- GNAI1 (G protein subunit alpha i1): PMID 12199159
- PER1 (period circadian regulator 1): PMID 20738730
- CRH (corticotropin releasing hormone): PMID 12968131, 18596687
- HCRTR1 (hypocretin receptor 1): PMID 20667500
- OPRL1 (opioid related nociceptin receptor 1): PMID 11027224
- PBW1: PMID 11529278
- GRIA1 (glutamate ionotropic receptor AMPA type subunit 1): PMID 11404432, 12511956
- REN (renin): PMID 28415
- HTR2C (5-hydroxytryptamine receptor 2C): PMID 17105947
- MAPK1 (mitogen-activated protein kinase 1): PMID 17549049
- CREB1 (cAMP responsive element binding protein 1): PMID 18596687
- SMURF1 (SMAD specific E3 ubiquitin protein ligase 1): PMID 30158054
- NPTX2 (neuronal pentraxin 2): PMID 19084905
- GRIN2A (glutamate ionotropic receptor NMDA type subunit 2A): PMID 12878694
- CNR1 (cannabinoid receptor 1): PMID 18705688
- FAAH (fatty acid amide hydrolase): PMID 18705688, 19002671
- CHRM5 (cholinergic receptor muscarinic 5): PMID 12154229
- CCKBR (cholecystokinin B receptor): PMID 11880531, 9496717
- TACR1 (tachykinin receptor 1): PMID 7692360
- ADORA1 (adenosine A1 receptor): PMID 16226742
- AVP (arginine vasopressin): PMID 4040330
- HCRT (hypocretin neuropeptide precursor): PMID 20738730
- PRL (prolactin): PMID 9037573
- RHOA (ras homolog family member A): PMID 30158054
- ADORA2A (adenosine A2a receptor): PMID 14756803, 16226742, 16470403
- NOS2 (nitric oxide synthase 2): PMID 19751225
- OPRD1 (opioid receptor delta 1): PMID 2415332
- SLC6A4 (solute carrier family 6 member 4): PMID 17000009
- CHRNA7 (cholinergic receptor nicotinic alpha 7 subunit): PMID 18184829
- HRH1 (histamine receptor H1): PMID 8870037
- ADCY8 (adenylate cyclase 8): PMID 16914643

Therapeutic target genes (5):
- SLC6A1 (solute carrier family 6 member 1): PMID 14598306
- POMC (proopiomelanocortin): PMID 15689546, 15714323, 20738730, 225122
- ARL6IP5 (ARF like GTPase 6 interacting protein 5): PMID 21600884
- PNOC (prepronociceptin): PMID 10680585
- IFNA2 (interferon alpha 2): PMID 2449543
